Organism: Danio rerio
Source: ZFIN single-gene phenotypes, by affected structure or process
Aspect: zebrafish anatomy

Genes whose perturbation gives this phenotype (1):
- vegfaa (vascular endothelial growth factor Aa): (absent) vegfaa<zf1091/zf1091>; s843Tg ZDB-PUB-171019-22; (absent) vegfaa<zf1090/zf1090>; s843Tg ZDB-PUB-171019-22

Phenotype: mesencephalic artery
Artery in the midbrain that develops from the proximal portion of the primitive mesencephalic artery.
Identifier: ZFA:0001068
Synonyms: MsA
Parent terms: is a anatomical entity; is a artery
